Structure: ABprapppapa
Species: Caenorhabditis elegans
Database: Alliance of Genome Resources curated wild-type expression
Description: embryonic cell
Identifier: WBbt:0006361
Parent terms: is a apoptotic cell; is a embryonic cell

Genes expressed here (4):
- hlh-14 (Helix-loop-helix protein 14): (Nematoda Life Stage, in situ reporter) PMID:14627726
- elt-6 (Transcription factor elt-6): (Nematoda Life Stage, in situ reporter) PMID:11532911
- egl-18 (Putative transcription factor egl-18): (Nematoda Life Stage, in situ reporter) PMID:11532911
- ten-1 (EGF-like domain-containing protein;Teneurin-1;Tox-GHH domain-containing protein): (Nematoda Life Stage, in situ reporter) PMID:15936327
